Organism: Mus musculus
Source: Mouse Genome Informatics, Mammalian Phenotype annotations of single-gene genotypes

Genes whose perturbation gives this phenotype (1):
- Drd2 (dopamine receptor D2): Drd2<tm1Low>/Drd2<tm1Low> PMID:9247267

Phenotype: adenohypophysis hypertrophy
increase in the bulk size of the anterior lobe of the pituitary gland due to cell enlargement
Identifier: MP:0013355
Synonyms: adenophysis hypertrophy; anterior pituitary gland hypertrophy; anterior pituitary lobe hypertrophy; hypertrophic adenohypophysis; hypertrophic adenophysis; hypertrophic anterior pituitary gland
Parent terms: is a enlarged adenohypophysis
